Organism: Mus musculus
Source: MSigDB 2026.2.Mm, Mammalian Phenotype Ontology

Members (10):
- Rps20 (ribosomal protein S20)
- Lmna (lamin A)
- Slc24a5 (solute carrier family 24, member 5)
- Ikbkg (inhibitor of kappaB kinase gamma)
- Rps19 (ribosomal protein S19)
- Ece1 (endothelin converting enzyme 1)
- Adamts9 (ADAM metallopeptidase with thrombospondin type 1 motif 9)
- Myo5a (myosin VA)
- Gnaq (guanine nucleotide binding protein, alpha q polypeptide)
- Bace2 (beta-site APP-cleaving enzyme 2)

Gene list: MP_ABNORMAL_EPIDERMAL_PIGMENTATION
anomaly in the coloration of the epidermal layer of the skin due to changes in the amount, shape, or distribution of cells producing pigment
Exact source: MP:0009387
